Opsoclonus-Myoclonus Syndrome
Homo sapiens, DisGeNET, all sources

UMLS: C0393626
Class: Disease or Syndrome

Score 0.3 or more (1):
POMC

Score below 0.1, mostly text-mined (13):
CSF2 LAMC2 CCR4 GPI IGF1 MYCN PIK3CA PIK3CB PIK3CD PIK3CG CCL17 CCL22 KCTD7
